Organism: Macaca mulatta
Source: Gene Ontology annotations
Aspect: biological process
Evidence codes: IEA electronic annotation

Genes annotated directly (2):
- LEP (leptin): involved in, IEA
- SRRM3 (serine/arginine repetitive matrix 3): involved in, IEA

GO term: negative regulation of glucagon secretion
Any process that stops, prevents, or reduces the frequency, rate or extent of the regulated release of glucagon.
Identifier: GO:0070093
Synonyms: down regulation of glucagon secretion; down-regulation of glucagon secretion; downregulation of glucagon secretion
Parent terms: is a regulation of glucagon secretion; is a negative regulation of peptide hormone secretion
Regulates: negatively regulates glucagon secretion
